Disease: familial cold autoinflammatory syndrome 3
Species: Rattus norvegicus
Database: Alliance of Genome Resources disease annotations
Description: A familial cold autoinflammatory syndrome characterized by autosomal dominant inheritance of development of cutaneous urticaria, erythema and pruritus in response to cold exposure with. FCAS3 has material basis in heterozygous deletion within the PLCG2 gene on chromosome 16q.
Identifier: DOID:0090064
Synonyms: FACU; familial atypical cold urticaria; FCAS3; phospholipase C gamma 2-associated antibody deficiency and immune dysregulation; PLAID; PLCG2-associated antibody deficiency and immune dysregulation
Parent terms: is a autosomal dominant disease; is a familial cold autoinflammatory syndrome; is a urticaria
Evidence codes: IEA electronic annotation

Associated genes (1):
- Plcg2 (phospholipase C, gamma 2): implicated via orthology, IEA based on PLCG2 (Hsa)
